adrenal cortex formation
Homo sapiens, Gene Ontology annotations

The process that gives rise to the adrenal cortex. This process pertains to the initial formation of a structure from unspecified parts. The adrenogonadal primordium from which the adrenal cortex is formed derives from a condensation of coelomic epithelial cells (the urogenital ridge; the same structure from which gonads and kidney also originate).

Identifier: GO:0035802
Synonyms: adrenal gland cortex formation
Parent terms: is a anatomical structure formation involved in morphogenesis; part of adrenal cortex development
Aspect: biological process
Evidence codes: IEA electronic annotation; ISS sequence or structural similarity

Genes annotated directly (2):
- CITED2 (Cbp/p300 interacting transactivator with ED-rich tail 2): involved in, ISS; IEA
- WT1 (WT1 transcription factor): involved in, ISS
